NMDA selective glutamate receptor signaling pathway (GO:0098989)
Rattus norvegicus, miEAA, GO Annotations indirect mature

microRNAs (1):
rno-miR-21-5p
